Organism: Homo sapiens
Source: ChEA3 tissue library, skin
Content: genes co-expressed with the factor in samples of this tissue

Co-expressed genes (300):
ATAD2B, ZNF431, RASGEF1B, BAZ2B, ZC3H6, ARID1B, TET2, HYCC2, ZNF264, BRWD1, PCF11, LRIG2, ANKRD12, XRN1, ARAP2, UBN2, MAP3K1, MED13, ATF7IP, HOOK3, MARCHF1, PGAP1, KMT2E, SENP7, ZNF280D,
RORA, TAF1, TMEM65, RABGAP1L, N4BP2L2, SLC35A3, DDI2, AFF1, L3MBTL4, BRAF, CENPC, SHPRH, RELCH, ZFP14, RPS6KA5, LY75, TNRC6B, TCF4, TIAM1, PPM1L, CACNB4, CARF, CRLF3, YPEL2, TRIM33,
ZNF91, CFLAR, BMS1P1, ZDHHC21, GAN, ARID4B, FAM135A, ZNF506, ARFGEF1, NFIB, PLEKHA1, BRWD3, ZNF430, ZMAT1, ZC3H11A, MPV17L, FBXW7, SLC16A10, ABCA9, EXPH5, TMEM106B, INO80D, RALGAPA1, NEBL, FAM221A,
SMARCA2, RC3H1, REL, TFDP2, TRPM7, ATP7A, MBTD1, MPZL3, KLF8, NFIA, SLC71A3P, NCOA2, CLIP1, AGO3, USP6NL, TTC39B, MAP3K2, LRRC8B, RMND5A, CTDSPL2, N4BP2L1, TULP4, HIPK3, ZBTB37, ZBTB43,
CLK1, BCL11A, CASP10, EPS15, CNOT6L, TET3, CLEC7A, HLA-DQA1, EPC1, RP11-504P24.3, BRD10, ARL5A, ESYT3, BCL11B, TPRG1, GLB1L3, DMAC2L, SPATA6L, MRTFB, CNKSR3, NHLRC2, HACE1, CREBRF, ATF7IP2, YAF2,
PPM1D, GSTA4, CCDC186, DDHD1, DSG1, NFAT5, RNF125, ZBTB25, SASH1, CNTNAP3, RAB3IP, FRYL, ALG13, SCN7A, JMY, LPP, SCAI, CARD8, HEATR5B, AFTPH, TANC1, CPEB4, SPTLC3, REST, CC2D2B,
P2RY14, SLC60A2, CEP43, POLR1HASP, SFT2D2, SH3BP2, ZNF154, ABHD18, HIPK1, DLG2, ZNF519, CNTNAP3B, ZNF626, ELOVL7, CLASP2, ATP10B, POC1B, MSL2, RAPGEF4, ATG14, PLEKHG1, FBXL20, ELMOD1, ZNF117, PCMTD1,
CCDC30, HELB, ZNF675, ALG10B, ANKRD36, NCOA3, TCAF2, OXR1, MDM4, PTGER3, MED13L, ZNF548, SMG1, YOD1, CCNT2, TEX9, YTHDC1, VPS36, ZNF736, ABCA5, RPS24P8, AADACL2, ATXN7, PIAS2, MBD5,
DAAM1, ADAM32, PELI1, ITPR2, EEF1DP3, TOGARAM2, ZNRF2, GCSAML, MTHFD2L, SRD5A1, INKA2, CCDC6, GLCCI1, VPS13B, SLC9C1, ELMO1, PNRC1, PIK3C2B, RCOR3, CCL28, ATG2B, UBR3, ARSK, PNISR, SYNRG,
GRAMD1C, INTU, FBXO25, ZNF273, ANGEL2, PDZD2, CLCN3, RBM26, SLC15A1, NKTR, SESN3, CPEB3, MAF, ZNF37BP, HECA, FOXN3, TMPRSS11F, CSF2RB, PUS7L, SMAD2, CLK4, KANSL1L, HOOK1, VPS13A, CDK13,
ELK4, YIPF6, MON2, ST7L, IKZF2, MS4A7, ZNF681, MAP4K5, GABPB2, EMP2, JAK2, SPOPL, LHFPL5, CLEC2A, FGD2, VPS13C, BCL2, NAB1, SMAD4, PLD1, RNPC3, NIPAL1, AC006042.8, PFN1P2, UBE3A,
RP11-437B10.1, AKAP5, ARHGEF26, TNFRSF19, NOPCHAP1, GAPVD1, LIFR, SIAH1, MS4A6A, SELENOP, ELF2, SLC25A16, MBNL2, ARHGAP12, PLEKHM3, TXK, MCTP2, TC2N, PRDM2, FGFR2, USP8, BLTP1, RP11-586D5.3, OTUD7A, DYRK1A

Transcription factor: ZNF292 (zinc finger protein 292)
